GO term: glucose homeostasis
Species: Mus musculus
Database: Gene Ontology annotations
Description: Any process involved in the maintenance of an internal steady state of glucose within an organism or cell.
Identifier: GO:0042593
Parent terms: is a carbohydrate homeostasis
Child terms with annotated genes: intracellular glucose homeostasis (131)
Aspect: biological process
Evidence codes: IBA biological aspect of ancestor; IDA direct assay; IEA electronic annotation; IGI genetic interaction; IMP mutant phenotype; IPI physical interaction; ISA sequence alignment; ISO sequence orthology; ISS sequence or structural similarity

Genes annotated directly (142):
- Adcy8 (adenylate cyclase 8): involved in, IMP PMID:25403481
- Adgrf5 (adhesion G protein-coupled receptor F5): acts upstream of or within, IMP PMID:22971422 | involved in, IBA
- Adipoq (adiponectin, C1Q and collagen domain containing): acts upstream of or within, IDA PMID:11479628; IMP PMID:12032136; IDA PMID:12068289; IMP PMID:12068289
- Adipor1 (adiponectin receptor 1): involved in, IMP PMID:24742672
- Adipor2 (adiponectin receptor 2): involved in, IMP PMID:24742672
- Adissp (adipose secreted signaling protein): involved in, IMP PMID:36496438
- Adra1b (adrenergic receptor, alpha 1b): acts upstream of or within, IMP PMID:14581480
- Adra2a (adrenergic receptor, alpha 2a): involved in, ISO; IEA
- Akt1 (Akt serine/threonine kinase 1): acts upstream of or within, IMP PMID:19897600
- Alms1 (ALMS1, centrosome and basal body associated): acts upstream of or within, IMP PMID:16000322; IMP PMID:16513793
- Alox5 (arachidonate 5-lipoxygenase): involved in, IMP PMID:18421434
- Ankrd26 (ankyrin repeat domain 26): acts upstream of or within, IMP PMID:21842266
- Aspscr1 (ASPSCR1 tether for SLC2A4, UBX domain containing): acts upstream of or within, IDA PMID:14562105 | involved in, IBA
- Bad (BCL2-associated agonist of cell death): acts upstream of or within, IMP PMID:12931191 | involved in, IMP PMID:18223655
- Becn2 (beclin 2): acts upstream of or within, IGI with Cnr1 PMID:23954414
- Bglap (bone gamma carboxyglutamate protein): involved in, IMP PMID:17693256; IMP PMID:20655470; IMP PMID:20655471
- Bglap2 (bone gamma-carboxyglutamate protein 2): acts upstream of or within, IMP PMID:17693256 | involved in, IMP PMID:20655470
- Bhlha15 (basic helix-loop-helix family, member a15): acts upstream of or within, IMP PMID:16423820
- Blvra (biliverdin reductase A): acts upstream of or within, IMP (occurs in plasma) PMID:27738106
- C1qtnf3 (C1q and tumor necrosis factor related protein 3): acts upstream of or within, IDA PMID:20952387
- Cacna1a (calcium channel, voltage-dependent, P/Q type, alpha 1A subunit): acts upstream of or within, IMP PMID:8957685
- Cacna1c (calcium channel, voltage-dependent, L type, alpha 1C subunit): acts upstream of or within, IMP PMID:12881419
- Cacna1e (calcium channel, voltage-dependent, R type, alpha 1E subunit): acts upstream of or within, IMP PMID:11735114; IMP PMID:11923483
- Cav3 (caveolin 3): acts upstream of or within, IMP PMID:15314230
- Ccdc186 (coiled-coil domain containing 186): acts upstream of or within, IMP PMID:27293546
- Ccn4 (cellular communication network factor 4): involved in, IMP PMID:29319180
- Cdkn2a (cyclin dependent kinase inhibitor 2A): acts upstream of or within, IMP PMID:22952318
- Cebpa (CCAAT/enhancer binding protein alpha): involved in, IMP PMID:17290224; IMP PMID:8798745
- Cmklr2 (chemerin chemokine-like receptor 2): involved in, IMP PMID:24895415
- Cnr1 (cannabinoid receptor 1): acts upstream of or within, IPI with Becn2 PMID:23954414
- Cp (ceruloplasmin): acts upstream of or within, IMP PMID:36261001
- Crtc2 (CREB regulated transcription coactivator 2): involved in, IMP PMID:16308421
- Cry1 (cryptochrome circadian regulator 1): involved in, IGI with Cry1 PMID:22170608
- Cry2 (cryptochrome circadian regulator 2): involved in, IGI with Cry1 PMID:22170608
- Csmd1 (CUB and Sushi multiple domains 1): acts upstream of or within, IMP PMID:24244513
- Csrp3 (cysteine and glycine-rich protein 3): acts upstream of or within, IMP PMID:29634311
- Cyb5r4 (cytochrome b5 reductase 4): acts upstream of or within, IMP PMID:15247412
- Dbh (dopamine beta hydroxylase): acts upstream of or within, IMP PMID:12959968
- Dhps (deoxyhypusine synthase): acts upstream of or within, IMP PMID:24196968
- Dmxl2 (Dmx-like 2): acts upstream of or within, IMP PMID:30735494
- Dusp29 (dual specificity phosphatase 29): involved in, IMP PMID:30201684
- Enpp1 (ectonucleotide pyrophosphatase/phosphodiesterase 1): involved in, IMP PMID:25368121
- Ero1b (endoplasmic reticulum oxidoreductase 1 beta): acts upstream of or within, IMP PMID:20308425
- Fabp5 (fatty acid binding protein 5, epidermal): acts upstream of or within, IMP PMID:12540600
- Fbn1 (fibrillin 1): involved in, IBA; ISO
- Fbn2 (fibrillin 2): involved in, IBA
- Ffar1 (free fatty acid receptor 1): acts upstream of or within, IMP PMID:17395749 | involved in, IMP PMID:24130766
- Ffar2 (free fatty acid receptor 2): involved in, IMP PMID:22190648; IDA PMID:23589301
- Ffar3 (free fatty acid receptor 3): involved in, IMP PMID:22190648
- Fgfr4 (fibroblast growth factor receptor 4): involved in, IMP PMID:17664243
- Fosl2 (fos-like antigen 2): acts upstream of or within, IDA PMID:24046454
- Foxa1 (forkhead box A1): acts upstream of or within, IMP PMID:10049364 | involved in, IEA
- Foxa2 (forkhead box A2): involved in, IEA
- Foxa3 (forkhead box A3): involved in, IEA
- Foxo1 (forkhead box O1): acts upstream of or within, IDA PMID:21317886
- Foxo3 (forkhead box O3): acts upstream of or within, IMP PMID:12855809
- G6pc1 (glucose-6-phosphatase catalytic subunit 1): acts upstream of or within, IMP PMID:10625614; IMP PMID:8640227 | involved in, IEA; ISO
- Gcg (glucagon): involved in, IDA PMID:22037645; ISO
- Gcgr (glucagon receptor): involved in, IMP PMID:12552113
- Gck (glucokinase): acts upstream of or within, IMP PMID:7556622; IMP PMID:8530440; IMP PMID:9357804; IMP PMID:9867845 | involved in, IMP PMID:18477811; ISS; IEA; ISO
- Gk (glycerol kinase): acts upstream of or within, IMP PMID:16105550
- Gpi1 (glucose-6-phosphate isomerase 1): acts upstream of or within, IMP PMID:8417789
- Gpr142 (G protein-coupled receptor 142): involved in, IMP PMID:27322810; ISO
- Gpr21 (G protein-coupled receptor 21): acts upstream of or within, IMP PMID:22155242; IMP PMID:22653059
- Gpr39 (G protein-coupled receptor 39): acts upstream of or within, IMP PMID:19213833; IMP PMID:21784784
- Gprc5b (G protein-coupled receptor, family C, group 5, member B): acts upstream of or within, IMP PMID:23169819
- Guca2b (guanylate cyclase activator 2b): involved in, IMP PMID:24898144
- Hcrtr2 (hypocretin (orexin) receptor 2): involved in, IMP PMID:34475397
- Hectd4 (HECT domain E3 ubiquitin protein ligase 4): involved in, IBA; ISO
- Hif1a (hypoxia inducible factor 1, alpha subunit): acts upstream of or within, IMP PMID:15328538; IMP PMID:17437992
- Hmga1 (high mobility group AT-hook 1): acts upstream of or within, IMP PMID:15924147; IMP PMID:19460132; IMP PMID:24728959
- Hnf1a (HNF1 homeobox A): acts upstream of or within, IMP PMID:11121425; IMP PMID:11269503; IMP PMID:9593777 | involved in, IDA PMID:11269503; IEA; ISO
- Hnf4a (hepatic nuclear factor 4, alpha): involved in, IMP PMID:15761495
- Ier3ip1 (immediate early response 3 interacting protein 1): acts upstream of or within, IMP PMID:36322741
- Igfbp5 (insulin-like growth factor binding protein 5): acts upstream of or within, IGI with Igfbp3 PMID:16675541; IGI with Igfbp4 PMID:16675541; IMP PMID:19897600
- Il6 (interleukin 6): acts upstream of or within, IGI with Ncoa5 PMID:24332041 | involved in, IDA PMID:22037645; ISO
- Inpp5k (inositol polyphosphate 5-phosphatase K): acts upstream of or within, IMP PMID:18573875 | involved in, IMP PMID:19250614
- Ins1 (insulin I): involved in, IBA; ISO
- Ins2 (insulin II): acts upstream of or within, IMP PMID:23274896 | involved in, IBA; ISO
- Insr (insulin receptor): involved in, IBA; IEA; ISO
- Kcnb1 (potassium voltage gated channel, Shab-related subfamily, member 1): involved in, IMP PMID:17767909
- Lep (leptin): acts upstream of or within, IGI with Sesn2 PMID:22958918
- Lepr (leptin receptor): involved in, IMP PMID:12594516; IMP PMID:25383904
- Mbd5 (methyl-CpG binding domain protein 5): acts upstream of or within, IMP PMID:23077600
- Met (met proto-oncogene, receptor tyrosine kinase): acts upstream of or within, IMP PMID:16049329 | involved in, IEA
- Mlxipl (MLX interacting protein-like): involved in, IMP PMID:15118080
- Mup1 (major urinary protein 1): involved in, IMP PMID:19258313
- Mustn1 (musculoskeletal, embryonic nuclear protein 1): involved in, IMP PMID:37170065
- Ncoa5 (nuclear receptor coactivator 5): acts upstream of or within, IGI with Il6 PMID:24332041; IMP PMID:24332041
- Ncor2 (nuclear receptor co-repressor 2): acts upstream of or within, IMP PMID:19066220
- Neurod1 (neurogenic differentiation 1): involved in, IMP PMID:9308961
- Ngfr (nerve growth factor receptor (TNFR superfamily, member 16)): involved in, IMP PMID:22460790
- Nr1h4 (nuclear receptor subfamily 1, group H, member 4): involved in, IDA PMID:14729567
- Nucks1 (nuclear casein kinase and cyclin-dependent kinase substrate 1): acts upstream of or within, IMP PMID:24931609
- Obp2a (odorant binding protein 2A): acts upstream of or within, IDA PMID:21908604 | involved in, IMP PMID:27827363
- Or4m1 (olfactory receptor family 4 subfamily M member 1): involved in, IDA PMID:31230984
- Park7 (Parkinson disease (autosomal recessive, early onset) 7): involved in, IMP PMID:22611253
- Pck1 (phosphoenolpyruvate carboxykinase 1, cytosolic): involved in, ISO; IEA
- Pde3b (phosphodiesterase 3B, cGMP-inhibited): acts upstream of or within, IDA PMID:14736883
- Pdk2 (pyruvate dehydrogenase kinase, isoenzyme 2): involved in, IMP PMID:22360721
- Pdk4 (pyruvate dehydrogenase kinase, isoenzyme 4): involved in, IMP PMID:16606348
- Pdx1 (pancreatic and duodenal homeobox 1): acts upstream of or within, IMP PMID:18155690; IGI with Spop PMID:20811152
- Pfkm (phosphofructokinase, muscle): acts upstream of or within, IMP PMID:17595219
- Phkb (phosphorylase kinase beta): involved in, IMP PMID:36077341
- Plscr3 (phospholipid scramblase 3): acts upstream of or within, IMP PMID:15328404
- Pomc (pro-opiomelanocortin-alpha): acts upstream of or within, IMP PMID:21184805
- Ppp1r3g (protein phosphatase 1, regulatory subunit 3G): acts upstream of or within, IDA PMID:21471512; IMP PMID:21471512
- Prcp (prolylcarboxypeptidase (angiotensinase C)): acts upstream of or within, IMP PMID:22454290
- Prkaa1 (protein kinase, AMP-activated, alpha 1 catalytic subunit): involved in, IMP PMID:16308421
- Prkaa2 (protein kinase, AMP-activated, alpha 2 catalytic subunit): involved in, IMP PMID:16308421
- Ptch1 (patched 1): acts upstream of or within, IMP PMID:11044404
- Ptpn11 (protein tyrosine phosphatase, non-receptor type 11): acts upstream of or within, IMP PMID:15520383
- Ptpn2 (protein tyrosine phosphatase, non-receptor type 2): involved in, IMP PMID:20484139
- Ptprj (protein tyrosine phosphatase receptor type J): involved in, IMP PMID:26063811
- Rbm4 (RNA binding motif protein 4): acts upstream of or within, IMP PMID:23129807
- Rfx6 (regulatory factor X, 6): involved in, IMP PMID:20148032; IBA; IEA; ISO
- Rmi1 (RecQ mediated genome instability 1): acts upstream of or within, IMP PMID:20050919
- Rph3al (rabphilin 3A-like (without C2 domains)): acts upstream of or within, IMP PMID:15159548 | involved in, IDA PMID:11598194
- Rps6 (ribosomal protein S6): involved in, IDA PMID:16166381
- Rraga (Ras-related GTP binding A): involved in, IMP PMID:23263183
- Selenot (selenoprotein T): acts upstream of or within, IMP PMID:23913443
- Sesn2 (sestrin 2): acts upstream of or within, IGI with Lep PMID:22958918
- Sesn3 (sestrin 3): acts upstream of or within, IGI with Sesn2 PMID:22958918 | involved in, IMP PMID:25377878
- Sgcb (sarcoglycan, beta (dystrophin-associated glycoprotein)): acts upstream of or within, IMP PMID:19494113
- Sh2b2 (SH2B adaptor protein 2): acts upstream of or within, ISA PMID:14578283
- Sidt2 (SID1 transmembrane family, member 2): acts upstream of or within, IMP PMID:23776622
- Sirt6 (sirtuin 6): involved in, IMP PMID:16439206
- Slc16a1 (solute carrier family 16 (monocarboxylic acid transporters), member 1): involved in, IMP PMID:22522610
- Slc2a4 (solute carrier family 2 (facilitated glucose transporter), member 4): acts upstream of or within, ISO | involved in, ISO
- Slc37a4 (solute carrier family 37 (glucose-6-phosphate transporter), member 4): acts upstream of or within, IMP PMID:12925567 | involved in, ISO
- Sox4 (SRY (sex determining region Y)-box 4): involved in, IMP PMID:18477811
- Spop (speckle-type BTB/POZ protein): acts upstream of or within, IGI with Pdx1 PMID:20679732
- Sstr5 (somatostatin receptor 5): acts upstream of or within, IMP PMID:15919085
- Stat3 (signal transducer and activator of transcription 3): acts upstream of or within, IMP PMID:15070774 | involved in, IMP PMID:12594516
- Stk11 (serine/threonine kinase 11): involved in, IMP PMID:16308421; IEA
- Stxbp5l (syntaxin binding protein 5-like): acts upstream of or within, IMP PMID:21998599
- Sucnr1 (succinate receptor 1): acts upstream of or within, IMP PMID:28382382
- Tcf7l2 (transcription factor 7 like 2, T cell specific, HMG box): acts upstream of or within, IMP PMID:23028378 | involved in, ISO
- Trpv4 (transient receptor potential cation channel, subfamily V, member 4): involved in, IMP PMID:23021218
- Tsc22d4 (Tsc22 domain family, member 4): involved in, IMP PMID:27827363
- Vgf (VGF nerve growth factor inducible): acts upstream of or within, IMP PMID:16141392
- Xbp1 (X-box binding protein 1): acts upstream of or within, IDA PMID:21317886

Genes annotated directly: involved in, ISS (5):
- Mup11 (major urinary protein 11)
- Mup2 (major urinary protein 2)
- Mup3 (major urinary protein 3)
- Mup4 (major urinary protein 4)
- Mup5 (major urinary protein 5)

Genes annotated directly: involved in, IEA; ISO (5):
G6pc2 Pax6 Pik3cg Pygl Rbp4

Genes annotated directly: involved in, ISS; IEA; ISO (5):
- Appl2 (adaptor protein, phosphotyrosine interaction, PH domain and leucine zipper containing 2)
- Klf7 (Kruppel-like transcription factor 7 (ubiquitous))
- Mcu (mitochondrial calcium uniporter)
- Slc8b1 (solute carrier family 8 (sodium/lithium/calcium exchanger), member B1)
- Wfs1 (wolframin ER transmembrane glycoprotein)

Genes annotated directly: involved in, ISO (9):
- Oas1e (2'-5' oligoadenylate synthetase 1E)
- Pparg (peroxisome proliferator activated receptor gamma)
- Oas1h (2'-5' oligoadenylate synthetase 1H)
- Oas1c (2'-5' oligoadenylate synthetase 1C)
- Oas1a (2'-5' oligoadenylate synthetase 1A)
- Oas1f (2'-5' oligoadenylate synthetase 1F)
- Mtnr1b (melatonin receptor 1B)
- Oas1d (2'-5' oligoadenylate synthetase 1D)
- Bace2 (beta-site APP-cleaving enzyme 2)

Shown not to apply (1):
- Slc30a8 (solute carrier family 30 (zinc transporter), member 8): involved in, IMP PMID:19450229

Further genes annotated to more specific terms (105):
Aacs, Abcc8, Ager, Ang2, Apoc3, Aqp4, Arrb1, Atf2, Cartpt, Casr, Ccl2, Cga, Col1a1, Cpe, Cyba, Cyp7a1, Endog, Ern1, Fcor, Foxk1, Foxk2, Fshb, Fshr, Gas6, Gata4,
Gckr, Gclc, Gclm, Ghrhr, Gnas, Gper1, Gpx1, Grk2, Hk1, Hk2, Hk3, Hkdc1, Icam1, Igf1, Igf1r, Irs2, Kat5, Kcnj11, Klf15, Lin28a, Lrrc8a, Lrrc8d, Mir130a, Mir192, Mir200a,
Mir27a, Mir320, Mir337, Mir369, Mir379, Mir410, Mir532, Mrgpre, Myt1, Ncf1, Nppa, Nptx1, Nr1d1, Ogt, Oprk1, Pax2, Pck2, Pik3ca, Pik3r1, Pik3r2, Ppp3ca, Prkaca, Ptprn, Ptprn2, Rab11b,
Rab11fip2, Rab11fip5, Rab34, Rack1, Raf1, Rptor, Serpinf1, Sin3a, Sirt1, Slc12a6, Slc12a7, Slc29a1, Slc39a14, Smad3, Smad4, Srf, Star, Stxbp3, Syt13, Syt4, Tcam1, Tgfb1, Tra2b, Trem2, Ucp2,
Unc13b, Usf1, Usf2, Vcam1, Zbtb20
